Organism: Homo sapiens
Source: miEAA, miRTarBase mature

microRNAs (4):
- hsa-miR-18a-3p
- hsa-miR-92a-3p
- hsa-miR-196a-5p
- hsa-miR-23b-3p

microRNA set: BCS1L
